# pre-b acute lymphoblastic leukemia cell line

Organism: Homo sapiens
Source: Harmonizome dataset TISSUES Text-mining Tissue Protein Expression Evidence Scores
Set type: tissue
Association: protein-tissue associations from automated text-mining of biomedical literature
Measurement: association by text-mining

Genes (273):
CD19, DDX51, ABL1, CBL, BTK, ITGA5, ITGA4, PCDHGA12, CHL1, EVPL, LYN, BCR, CD9, BACH2, TP53, POU2F2, IGHD3-10, NFKBIA, IL1A, ATRIP, BLNK, NFKBIB, KMT2A, PREB, MME,
RGS16, FN1, CD79B, CD34, NELFB, RAB5C, VCAM1, CRKL, PNMA6A, IGHV3-30, CASP9, MUS81, LIG4, CXCL12, EHMT2, ANXA5, APBA1, PACSIN2, CASP3, CD24, TOP2B, HDAC9, TNFRSF10A, PAX5, CD22,
CD82, SRC, CCRL2, FPGS, BAX, CD7, LRP1B, SIGLEC10, BCL2L1, NKX6-1, SLC2A14, IGHV4-39, TOM1, ITGA6, PIF1, CD47, DNTT, PPP1R13L, BCL2, SMPD2, ST6GAL2, IRF2, CD72, IGLV7-43, TCF3,
FAF1, RECQL4, JAK3, CASP8, TNFSF10, MSH2, PBX1, PTPN1, MCM4, GRB2, PTPN11, CDK4, FYN, KLRC3, BATF, NFKBIE, DCLRE1C, TENT4A, SYK, ABL2, PTPRA, PTPRD, WAS, WNT16, CDK2,
FUT8, JAK1, HOXB8, IGHV4-34, CADM1, CD74, GCAT, SLC1A7, IL3, MMP28, NFIL3, HDAC1, MIR22, CRK, SLC4A3, SELE, HOXB5, IL2, IRF4, CXCR4, REV3L, DEK, VPREB1, ZFP36, KMO,
SELL, RELB, XRCC6, PTPRF, PLCG1, TSPO, NFYA, ULBP2, P4HB, HNRNPU, OSGEP, TGFB1, JUND, EZH2, CSPG4, CD38, REL, MYC, MNX1, MAPK8, IKZF1, AKT1, DYNC1H1, PIGF, XIAP,
EED, PTPN12, IL1RN, CCND3, ID1, IL4, ATR, HECA, TMEM132D, CD53, POU2AF1, AICDA, RBSN, FLT3, PIM2, DUSP1, SELENBP1, CAND2, SDC1, TNF, IGBP1, EHMT1, CD5, CHEK1, OR10A4,
CCND2, ATIC, RCAN1, FOSB, ST3GAL4, MDM2, HMGB2, TYRO3, SMAD7, IL7R, ST6GAL1, KCNK2, DHODH, CD79A, FADD, ASRGL1, ETS1, SATB1, MAPK3, IFNA21, IFNA17, BCL2L11, RFC2, RRAS, HOXB7,
DAXX, SFN, WNT10A, ASXL1, HCK, HDAC3, IL32, RASA1, GADD45B, TYK2, SARS1, CR2, ISG15, C4A, FBXO17, IKBKG, EPHB4, LCP2, CDKN1C, TYROBP, EBF1, CST7, PLK1, PRDX6, SLC1A5,
BTC, CNTN2, TRAF3, TMEM11, CXCR5, CALCA, IL1R1, TICAM2, FCER2, PARP1, EFNB2, PDCL, E2F1, WNT3A, SMAD6, CD40, TNFRSF1A, CDKN1A, IKBKB, FANCD2, SLPI, RCC1, ASNS, SPG7, HMGA2,
TOP1, ID4, PRKDC, PCSK6, FKBP5, NONO, LPO, CD59, TPMT, CFLAR, AK6, SMPD1, ANPEP, CSNK2A1, TNFSF13B, PDGFA, IL2RA, ITK, PTEN, PDXK, CENPV, SLC29A1, H2AX
